# negative regulation of autophagic cell death

Organism: Rattus norvegicus
Source: Gene Ontology annotations
Aspect: biological process
Evidence codes: IMP mutant phenotype; ISO sequence orthology

Any process that stops, prevents or reduces the frequency, rate or extent of autophagic cell death.

Genes annotated directly (4):
- Atp6v0c (ATPase H+ transporting V0 subunit C): involved in, IMP PMID:17845832
- Laptm5 (lysosomal protein transmembrane 5): involved in, ISO
- Trem2 (triggering receptor expressed on myeloid cells 2): involved in, ISO
- Atg5 (autophagy related 5): acts upstream of or within, ISO

Identifier: GO:1904093
Synonyms: down regulation of autophagic cell death; down regulation of programmed cell death by macroautophagy; down-regulation of autophagic cell death; down-regulation of programmed cell death by macroautophagy; downregulation of autophagic cell death; downregulation of programmed cell death by macroautophagy
Parent terms: is a negative regulation of programmed cell death; is a regulation of autophagic cell death
Regulates: negatively regulates autophagic cell death
